Gene set: inner CP in dorsolateral prefrontal cortex
Species: Homo sapiens
Database: Harmonizome dataset Allen Brain Atlas Prenatal Human Brain Tissue Gene Expression Profiles
Set type: tissue
Association: gene-tissue associations by differential expression of gene across tissues
Measurement: gene expression by microarray

High expression (570):
LIN28A, FCRL1, GCG, RCAN1, MACROD2, GABRA4, FERRY3, PAK1IP1, ATXN7L1, ELL2, AGO4, PART1, EXOC1, ANKRD49, ADAMTSL3, POU2AF2, TOX, KLHL18, AKNAD1, GATB, LIMD2, CCDC192, IFT20, ARHGAP15, FNIP1,
CPA6, PCYOX1L, RNF166, PRY2, CCDC69, PRR23A, RIOX1, NKAPD1, CFHR4, NAV3, ZNF668, KLHL15, ZNF177, FZD4, PDXDC2P, SH2D4B, BCL9, TM6SF1, C5orf47, PRSS23, PDE4D, SLN, HDGFL3, SLC5A8, PAM16,
NEDD9, POTED, COPG2, COMMD3, AKAP7, YAE1, ADAMTS14, SYNGAP1, MROH2A, WDR5, CCR2, LOC643923, CUZD1, KMT5A, MTA2, SEC31A, NOP14, TBX21, FCHO2, RAD50, VSTM2L, ZNF684, FMN2, ARHGEF25, ZNF248,
TRIM36, VLDLR, QSOX1, ZGLP1, TDRKH, PASK, COLEC10, NAA30, SYNDIG1, TANGO2, RINT1, TASOR2, RBM45, SSX2IP, ZBTB49, DENND4A, FBXW12, ENTR1P2, GOLGA5, MOB2, TIMM10B, ZFP82, SLC4A5, MRGBP, PCDH10,
TEPSIN, SLK, MRPS28, TRMT2A, GRIP1, RRN3, BZW2, TRAF5, ARFGEF3, MAP10, MSL3, SPRR4, KCNQ5, FAM106A, SNAI2, BCLAF3, FASTKD1, PGBD2, USP20, TSHZ3, TIGD3, ZNF205, KLHL14, PMS2, SEH1L,
GJC1, ARMCX5, PDS5A, SPIN3, LDB2, SENP6, KTI12, CD3G, NEBL, TOP1P2, GADL1, TRPC5, MRPS33, TKTL2, YPEL5, RGPD1, C8orf48, BCAR1, FSTL5, NPY1R, ARPC4, OR5M3, GREM2, C1QTNF9B, UGP2,
C4orf46, MIOS, ALB, TMPRSS15, AP5Z1, SCN3A, TMEM135, KIF16B, RRM2B, PACSIN2, EGFEM1P, METAP1, MPPE1, KYNU, NPY5R, FNDC1, LYPD6B, BICRAL, LIMCH1, SUPT5H, HCP5B, ZFC3H1, GNL3, IVNS1ABP, OR4M1,
CTNNBL1, LETR1, GPR18, FBXO44, CSRP2, ZKSCAN7, TTC33, UCHL5, TEX11, SLC4A7, MTR, ADAM2, ZNF823, MATN4, EFCAB7, COCH, IGF2BP2, TDRD6, MAMLD1, ATXN3L, LINC01102, MIPEP, MYT1L, SHTN1, YTHDF2,
KPNA5, IER5L, LMBR1L, CCT2, CCDC112, ZAR1, OR2AK2, PRKAR1B, LTV1, MAP4K5, FTCDNL1, RBMXL2, FOXN1, ALKBH7, NECTIN3, CIBAR1, PPP1R27, FLJ32154, ARHGAP6, RAB39A, LRRC66, MED31, MEGF11, LMO4, GPATCH2L,
DDX46, DNAJC2, MCTS1, GPM6A, AKAP11, INTS12, RNF187, METTL9, ARHGAP20, ZEB2, WDSUB1, CSPP1, SWT1, ZNF692, CACNG7, EIF2A, UBE2Q2P1, REXO1L1P, GDI2, OR8U3, PCOTH, ADAMTS9, LINC00938, DIS3L2, HOXB-AS3,
CNIH3, NHSL1, GLRX3, ZNF585B, PPP1R1B, IZUMO1, FBXW7, LARP1B, ZDHHC2, LATS1, RSAD2, HR, LGSN, CEP162, OSBP2, RBM44, MED19, AURKC, MIR124-1HG, GAN, SANBR, GGT8P, ADAMTS7P3, CCBE1, ANO4,
ZNF80, ARSK, ZFP30, GLRX, AKR1C1, CILK1, ZNF419, TRMT10C, ATP5F1C, NOL4, SREK1IP1, SCRN3, TTTY13, SEC24A, ZNF41, C8orf34, FLACC1, GON4L, ASXL3, GUCY1A2, ANKRD36BP1, LRFN2, LRIF1, IL12RB2, WNT5B,
SEMA3E, CENPT, ZNF311, NDUFAF5, TP53TG3, TBC1D17, RPRM, ZNF510, SDK1, CPLANE1, C1QTNF9, LRRTM2, OIT3, RABL2A, LOC440084, ACAP3, GPR85, ZNF418, TOP1P1, CLDN20, PTRH2, SCGB2B2, MRPL30, KCNV1, ATG16L1,
UBQLN1, SAMTOR, PINX1, ZNF436, NDUFAF7, FOXA3, DNTTIP2, ARGLU1, NSUN6, TBK1, MAN1B1, RELCH, APOBEC4, CMC2, PRR15, CHRNB4, SRSF2, OTOR, RUFY2, ZNF507, WDR45, ITPR1, NLRP2, CCNL2, PPP1R26,
NUP88, FAM47B, LACC1, GRIK2, SFXN4, L3MBTL3, LARS1, LINC00545, LOC100130700, SLC19A2, ENTR1, TMSB15B, IGF2BP3, KRT34, TTLL13, PPP1R14C, YEATS2, FUNDC2, POM121L8P, POLE4, POPDC3, RSKR, UBE2D1, DCAF4L2, PDZK1IP1,
DDX11L2, STAG3L4, GALNT6, ZNF655, GALNT17, CXXC4, CIBAR1P2, AICDA, ANKRD13B, DISP1, NEK3, DPY19L2, DYNC1I1, NTN4, TMSB15A, USP15, DHX29, ZSCAN30, SEMA3A, SENP3, SH3GL3, POLR3C, SNX25, PAQR3, FAM174C,
NOL4L, PLIN4, USP33, RAB25, GCC2, KLHL8, RSBN1L, RSAD1, METRNL, YPEL4, ZMAT2, PRKAB2, HEATR5B, ZNF821, B3GNT2, SGCG, NADSYN1, STX5, COMMD6, NAA40, PPIL2, BID, OGG1, APRG1, G3BP2,
TMEM51-AS1, ZC2HC1A, LCMT2, ATP5MJ, SCAI, ZFP28, THSD7B, MIX23, PBX1, SLC35E4, ORC4, BRI3BP, ZNF124, ANKMY2, GOLT1B, BNIP1, ZNF567, PLAA, GZMK, SETMAR, TMPRSS4, UCK1, TTC27, MRM1, TRAF1,
MIA3, EIF2S1, BEGAIN, RIPOR1, LRRC40, LOC283788, TMC2, RBX1, ERICH1, RALYL, KRT39, CDH6, INO80B, DNM3, CAVIN4, ELMO1, ARSJ, RNF19A, HEXD, NR2C2AP, CDHR3, TPTE2P6, RNF41, HSPA1L, FICD,
HDAC9, HSPA12A, RB1CC1, HCFC2, SMG1P5, ASH1L, STK32B, SOCS7, ZNF404, DHX36, FBXO11, SLC22A13, PJVK, SNX16, SLC13A1, FRK, NIPSNAP1, ME3, KLHL1, IGFBP2, CDH11, RWDD2A, COP1, NUP42, ZFP1,
TMEM62, TYW2, CCDC32, ADGRL3, SIAH3, RNF145, L3MBTL4, ALDH3A1, SEPTIN7P9, TRNAU1AP, SAP130, PPP6C, POTEE, WDR33, STARD7-AS1, PPP4R1L, GNRHR, ZSCAN26, ZNF285, TSLIG2, MED21, CATSPER4, TMEM31, SLC35F2, TBCEL,
ZNF263, NEUROD6, ZNF174, CPN2, CSNK1A1, CBLN2, LSMEM1, ZNF486, FATE1, AXIN2, KCTD7, ITSN1, SLC37A3, BBS7, CCAR1, PREP, ACTN3, PLK2, NFX1, SLED1, LOC100131785, AKR1C3, THPO, ANAPC15, ARID4A,
NKAIN2, ANKRD13D, MOSPD3, SPATA31F3, SMIM13, UFD1, HSD17B7, EBI3, ZNF81, RNPS1, SLC25A12, SMIM8, MYLIP, RPA4, ZNF415, ZNF883, PSMA6, NPC1L1, CLCN6, PGBD4

Low expression (446):
PLAAT3, TNS3, KDSR, TXNL4A, ZMAT3, JUNB, NPC2, SELENBP1, TST, ORAI1, RFXANK, LRBA, RHBDL3, SLC41A1, GAL3ST1, EPCIP, ADARB2, NINJ1, UFSP2, ACSS1, SNX24, DOCK1, TNIP2, ETFB, ISG15,
RRAS, TYMSOS, PRDX6, PLCE1, FGR, IFI44L, ARHGAP42, C16orf95, LMO2, C14orf132, RNASE1, LOC100131294, CUX1, TRPS1, KIF1B, TSC22D4, TTYH1, PARVA, CEBPD, MT1B, DAD1, SMAGP, KRT18P55, SLC22A1, TYMS,
MTFP1, NDE1, ADGRG1, PLP1, MT1H, TRIM14, ALDH16A1, SHC1, MTM1, CIROZ, PDGFB, DEPP1, INVS, AAMDC, ZC3HAV1, CHST7, PRKCH, MT1G, PALD1, IL17RA, MRAP2, GPC4, GSTO2, MT1L, TTPAL,
LOC100129034, VOPP1, CCDC8, LOC727799, GOLGA6L1, RSPH3, PRLR, ELP4, TGIF2, INPP5D, GALK1, KL, TMC8, SVIP, FBXL7, B3GALT5-AS1, TESC, CD300A, PLEKHF1, PXN, TMEM35B, LAMA4, CSRNP1, PPP1R3B, TJP2,
WDFY4, BTN3A2, SERPINF1, STAT3, SLC12A7, HSD17B4, HYKK, TMEM91, BOC, CTSH, BTBD3, TBX2, SPARC, MFSD2A, INAVA, HMGB4, EFNA4, SLC31A1, SOCS1, SLC24A1, DLEU1, MTHFD1, CLN8, CLU, PAG1,
SLC9A9, FERD3L, WASF3, SARDH, DHRS3, P2RX4, IL1B, ADAM22, MT1A, KLF15, NCAPD2, MGMT, FAM162A, B3GNT9, CHDH, ANKRD65, SEMA4D, GIMAP5, SLC16A6, SV2C, LOC100134173, CNN2, ECHDC2, PSPH, AKR7A2,
CMBL, ADAM12, RPGR, PCOLCE, DEXI, LYN, OVOS1P, BLTP3B, MRPL23, SPC25, EDNRA, IFI27L1, TPP1, SLC35G2, TMEM18, GLI3, EEPD1, PLB1, LPIN1, B4GALT1, IFITM2, RAB13, IFITM1, ZNF618, FOXO1,
LANCL2, C1QTNF6, TMT1A, RGS5, GPER1, SCIN, PNRC2, CD82, HBZ, H3-5, S100A16, MID2, KRT18P65, ICAM2, SMAD6, HLA-J, ZDHHC7, TNFSF12, BEND7, SIPA1, RAPGEF4, USP40, NEFH, ANAPC16, SNX33,
VAV1, LPAR4, HRK, HLA-K, RFTN1, SNRPD3, SHD, HSDL2, KANK1, C14orf119, LRRC8A, MT1X, PMEPA1, ERG, RAC2, PGK2, DNER, PPIC, THNSL2, MAPKAP1, CLN6, LIMK2, LRTOMT, CD74, IRF5,
HHEX, GMFG, COL4A2, GOLIM4, LITAF, KCNQ1, FAM222A, CAVIN3, PLIN3, MOB3A, FXN, KIRREL2, SCRN1, CITED4, ARHGAP19, JUND, PTN, PLOD2, PLEKHG4, CHST9, HIGD1B, CCN1, FOLR2, ADD3, CASP7,
FILIP1, CASTOR1, LCP1, OLR1, MSI2, CRTAP, PTTG1, POLR3G, GCNT3, TMTC2, CDH15, NOTCH1, SLC16A6P1, ARL4A, RPLP1, SIDT1, HLA-DPB1, SUCLG2, LURAP1L, KIF26B, SPACDR, SERTAD1, PWWP3B, SLC30A2, ADGRF5P2,
H3-3B, TNFRSF1A, MEI1, MLEC, TFPI, MYOZ1, ARHGAP17, EMP2, KDELR2, FBXO10, RGS3, THBS2, ADGRV1, OCEL1, PRPS1, HHIP, APOE, MT1M, CTSV, FGF1, PCBP3, FAM107A, TLR4, BANK1, PALLD,
IFITM4P, GIMAP6, AGTRAP, SS18, TRADD, PTTG2, LATS2, LOC645752, XIRP1, SLC25A43, ECE2, CD247, HAR1A, NEK9, PZP, AXL, PRR18, FOXQ1, PDLIM3, IFI27L2, PHGDH, LAPTM5, HLA-E, CHRD, SRPX,
CCNJL, CBX5, CLDN10, RASGRF1, SIX3, TBL1X, AR, NIPAL3, TSPAN11, TMEM51, CD99, MNDA, FOS, COL8A2, FYCO1, PAICS, C3AR1, EFCAB14, SLC7A8, AGPAT2, LAPTM4B, PCDH7, PRKCA, ADRB2, H3C13,
SMAD3, PSKH1, PDIA3P1, CYTL1, CAMK2D, MS4A7, EGFR, HSPA2, AUH, TAPT1-AS1, TMEM147, TENT5B, SIGLEC14, PRDM16, ACP6, GSTP1, MT2A, CST5, ITGB4, RLN2, VCL, ZIC3, GTSF1, PNP, PEF1,
PPP1R14A, ADAMTS5, B2M, LMNB2, DPEP1, ARHGAP4, HLA-G, EEIG1, PTTG3P, CREB3L2, TMEM129, SCARF1, SCARA3, CADPS2, ACTC1, ALAS2, IRAG1, SCRIB, SPNS3, TMBIM6, PLD5, NOTCH2, S100A11, RDM1, IZUMO4,
MSN, SP110, SLC3A2, SPP1, LTBR, HAPLN1, TESMIN, APOC1, MLKL, CD55, YIF1A, GYG1, MNX1-AS1, TNFSF4, GRAMD1C, ITGA6, THSD4, ZNF474, TMEM243, CCR1, HLA-B, PNKD, ZFP36L1, NSRP1, APBB1IP,
CALCRL, COX18, XBP1, KCNIP3, NHERF1, ITGB2, COL5A1, MLC1, SRGN, LIMS1, CLEC14A, EFHD2, RLN1, ANP32BP1, THSD7A, PAX8, MICOS10, RAMP1, SNTB1, CA13, ANXA4
